Organism: Pseudomonas aeruginosa PAO1
Source: Gene Ontology annotations
Aspect: biological process
Evidence codes: IBA biological aspect of ancestor

Genes annotated directly (1):
- PA4772 (ferredoxin): involved in, IBA

GO term: lactate catabolic process
The chemical reactions and pathways resulting in the breakdown of lactate.
Identifier: GO:1903457
Synonyms: lactate breakdown; lactate catabolism; lactate degradation
Parent terms: is a lactate metabolic process; is a monocarboxylic acid catabolic process
